# GO0071361 cellular response to ethanol

Organism: Homo sapiens
Source: miEAA, miRWalk GO mature

microRNAs (17):
hsa-miR-1-3p hsa-miR-125a-5p hsa-miR-128-3p hsa-miR-130b-3p hsa-miR-148b-3p hsa-miR-19b-3p hsa-miR-205-5p hsa-miR-21-5p hsa-miR-29b-3p hsa-miR-30a-5p hsa-miR-30e-5p hsa-miR-31-5p hsa-miR-335-5p hsa-miR-342-3p hsa-miR-652-3p hsa-miR-96-5p hsa-miR-98-5p
